# LAMP1

Organism: Homo sapiens
Source: miEAA, miRTarBase mature

microRNAs (7):
hsa-miR-122-5p hsa-miR-1227-3p hsa-miR-23a-3p hsa-miR-23a-5p hsa-miR-378a-3p hsa-miR-484 hsa-miR-615-3p
